Organism: Homo sapiens
Source: miEAA, miRPathDB Reactome mature

microRNAs (21):
hsa-miR-4301 hsa-miR-365a-3p hsa-miR-664b-3p hsa-miR-520g-5p hsa-miR-1268a hsa-miR-1268b hsa-miR-582-5p hsa-miR-6503-5p hsa-miR-4527 hsa-miR-483-3p hsa-miR-579-3p hsa-miR-586 hsa-miR-216b-5p hsa-miR-5010-3p hsa-miR-126-3p hsa-miR-9-3p hsa-miR-4729 hsa-miR-550a-3p hsa-miR-585-3p hsa-miR-4670-5p hsa-miR-5696

microRNA set: Post NMDA receptor activation events
